Organism: Mus musculus
Source: miEAA, GO Annotations indirect mature

microRNAs (14):
mmu-miR-669e-5p mmu-miR-10a-5p mmu-miR-706 mmu-miR-876-5p mmu-miR-1199-5p mmu-miR-5135 mmu-miR-709 mmu-miR-298-5p mmu-miR-10b-5p mmu-miR-431-5p mmu-miR-363-5p mmu-miR-546 mmu-miR-339-5p mmu-miR-694

microRNA set: nucleologenesis (GO:0017126)
